Organism: Mus musculus
Source: Alliance of Genome Resources curated wild-type expression (part 1 of 6)
Aspect: anatomical structure
Further genes annotated only to more specific terms: 3209

Genes expressed here (2807):
- Ube2ql1: (TS23, RNA in situ) PMID:21267068
- Clu: (TS22, RNA in situ) PMID:14681479
- Cyp26b1: (TS22, RNA in situ) PMID:14681479
- Pip5k1c: (TS22, RNA in situ) PMID:14681479
- Tagln3: (TS19, RNA in situ) PMID:16602821
- Qrfprl (pyroglutamylated RFamide peptide receptor like): (TS22, RNA in situ) PMID:14681479
- Smn1: (TS22, immunohistochemistry) PMID:19642194
- Nes: (TS20, immunohistochemistry) PMID:7472403; (TS20, immunohistochemistry) PMID:12050137; 8 more
- Ttyh1: (TS22, RNA in situ) PMID:14681479
- Gzmk: (TS28, RT-PCR) PMID:10407175
- Galnt18: (TS22, RNA in situ) PMID:14681479
- Etfa: (TS22, RNA in situ) PMID:14681479
- Foxb2 (forkhead box B2): (TS22, RNA in situ) PMID:14681479; (TS19, RNA in situ) PMID:8861101; 2 more
- Yap1: (TS18, immunohistochemistry) PMID:28879493; (TS17, immunohistochemistry) PMID:27616714
- Lrrc47: (TS19, RNA in situ) PMID:16602821
- Lhx1: (TS17, RNA in situ) PMID:9169845; (TS17, RNA in situ) PMID:7904966; 20 more
- Slc35h1: (TS19, RNA in situ) PMID:16602821
- Ugp2: (TS22, RNA in situ) PMID:14681479
- Neto2: (TS19, RNA in situ) PMID:16602821
- Aifm2: (TS19, RNA in situ) PMID:16602821
- Sst: (TS22, RNA in situ) PMID:14681479
- Zbtb18: (TS19, RNA in situ) PMID:16602821; (TS22, RNA in situ) PMID:14681479
- Rps25: (TS19, RNA in situ) PMID:16602821
- Aldh1l1 (aldehyde dehydrogenase 1 family, member L1): (TS22, RNA in situ) PMID:14681479
- Ntf3 (neurotrophin 3): (TS22, RNA in situ) PMID:14681479
- Hsf2: (TS23, RNA in situ) PMID:9122205
- Tbx3: (TS17, knock-in reporter) PMID:23674600; (TS19, RNA in situ) PMID:16602821; 9 more
- Urod: (TS22, RNA in situ) PMID:14681479
- Smo: (TS19, RNA in situ) PMID:16602821
- Mir9-2hg (Mir9-2 host gene): (TS22, RNA in situ) PMID:14681479
- Tube1: (TS19, RNA in situ) PMID:16602821
- Cpd: (TS22, RNA in situ) PMID:14681479
- Hes3: (TS22, RNA in situ) PMID:14681479
- Ncam1: (TS19, RNA in situ) PMID:16602821
- Prrx1: (TS15, RNA in situ) PMID:7577675; (TS20, RNA in situ) PMID:7577675; 2 more
- Cxxc1: (TS19, RNA in situ) PMID:16602821
- Stmn2: (TS18, RNA in situ) PMID:12210140; (TS20, RNA in situ) PMID:12210140
- Twf1: (TS22, RNA in situ) PMID:14681479
- Lynx1: (TS22, RNA in situ) PMID:14681479; (TS19, RNA in situ) PMID:16602821
- Cmklr1: (TS19, RNA in situ) PMID:16602821
- Sox14: (TS19, RNA in situ) PMID:10723729; (TS19, RNA in situ) PMID:10830911; 1 more
- Nr2f1: (TS22, RNA in situ) PMID:8183930; (TS21, RNA in situ) PMID:17804629; 2 more
- Gabrr3: (TS19, RNA in situ) PMID:16602821
- Spi1 (Spi-1 proto-oncogene): (TS22, RNA in situ) PMID:14681479
- Ssbp3: (TS19, RNA in situ) PMID:16602821
- Gars1 (glycyl-tRNA synthetase 1): (TS22, RNA in situ) PMID:14681479
- Gcsh: (TS22, RNA in situ) PMID:14681479
- Glud1: (TS19, RNA in situ) PMID:16602821; (TS22, RNA in situ) PMID:14681479
- Epcip (exosomal polycystin 1 interacting protein): (TS22, RNA in situ) PMID:14681479
- Ndst3: (TS19, RNA in situ) PMID:16602821
- Bsx: (TS15, RNA in situ) PMID:14678827
- Crb1: (TS20, RNA in situ) PMID:11744384; (TS17, RNA in situ) PMID:11744384; 2 more
- Meis1: (TS19, RNA in situ) PMID:16602821; (TS18, RNA in situ) PMID:15618518; 1 more
- Cdh5: (TS22, RNA in situ) PMID:14681479
- Mkln1: (TS22, RNA in situ) PMID:17049906
- Svop: (TS22, RNA in situ) PMID:14681479
- Me1: (TS22, RNA in situ) PMID:14681479
- Evx1: (TS19, RNA in situ) PMID:16602821
- Dapk1: (TS19, RNA in situ) PMID:16602821
- Parp9: (TS19, RNA in situ) PMID:16602821
- Serpinb6a: (TS28, northern) PMID:9875564
- Prkn: (TS19, RNA in situ) PMID:16602821; (TS28, western) PMID:11675120; 2 more
- Inppl1: (TS23, RNA in situ) PMID:10610720; (TS22, RNA in situ) PMID:14681479
- Fem1b: (TS19, RNA in situ) PMID:16602821
- Cxcr6: (TS19, RNA in situ) PMID:16602821
- Elavl4: (TS19, immunohistochemistry) PMID:33462115; (TS19, RNA in situ) PMID:16602821
- Cds1: (TS22, RNA in situ) PMID:14681479
- Ncoa6: (TS22, RNA in situ) PMID:14681479; (TS19, RNA in situ) PMID:16602821
- Tph2 (tryptophan hydroxylase 2): (TS19, RNA in situ) PMID:16602821
- Ablim3: (TS23, RNA in situ) PMID:21267068
- Eef1b2 (eukaryotic translation elongation factor 1 beta 2): (TS19, RNA in situ) PMID:16602821
- Serpine2: (TS15, RNA in situ) PMID:9102311; (TS17, RNA in situ) PMID:9102311
- Lmo2: (TS22, RNA in situ) PMID:14681479; (TS28, northern) PMID:2034676
- Strap: (TS17, RNA in situ) PMID:20059953
- Neil3: (TS21, RT-PCR) PMID:19426544; (TS23, RT-PCR) PMID:19426544
- Map3k2: (TS22, RNA in situ) PMID:14681479; (TS19, RNA in situ) PMID:16602821
- Irx3 (Iroquois related homeobox 3): (TS17, RNA in situ) PMID:15618518; (TS19, RNA in situ) PMID:16602821; 3 more
- Syt7: (TS22, RNA in situ) PMID:14681479
- Notch1: (TS19, RNA in situ) PMID:8217843; (TS17, RNA in situ) PMID:8217843; 4 more
- Krt19: (TS19, RNA in situ) PMID:16602821
- Tead1: (TS21, RNA in situ) PMID:39557142; (TS24, immunohistochemistry) PMID:39557142; 2 more
- Cdkn2b: (TS19, RNA in situ) PMID:16602821
- Zfyve19 (zinc finger, FYVE domain containing 19): (TS19, RNA in situ) PMID:16602821
- Bhlhe23: (TS21, RNA in situ) PMID:11863370; (TS22, RNA in situ) PMID:14681479; 1 more
- Asl: (TS22, RNA in situ) PMID:14681479
- Septin7: (TS22, RNA in situ) PMID:14681479
- Bhlhe22: (TS22, RNA in situ) PMID:14681479
- Rlbp1: (TS22, RNA in situ) PMID:21996446
- Agap1 (ArfGAP with GTPase domain, ankyrin repeat and PH domain 1): (TS19, RNA in situ) PMID:16602821
- Nectin3: (TS19, RNA in situ) PMID:16602821
- Map2k3: (TS22, RNA in situ) PMID:14681479
- Crim1: (TS19, RNA in situ) PMID:10642437; (TS19, RNA in situ) PMID:16602821; 1 more
- Prdm12: (TS20, RNA in situ) PMID:19050759; (TS17, RNA in situ) PMID:19050759; 1 more
- Acadm: (TS19, RNA in situ) PMID:16602821; (TS22, RNA in situ) PMID:14681479
- Foxa3: (TS19, RNA in situ) PMID:16602821
- Tcf12: (TS22, RNA in situ) PMID:14681479
- Wnt3: (TS24, RNA in situ) PMID:1363370; (TS16, RNA in situ) PMID:1363370; 10 more
- Prkcb: (TS19, RNA in situ) PMID:16602821
- Cs: (TS22, RNA in situ) PMID:14681479
- Dkk2: (TS17, RNA in situ) PMID:10495270; (TS15, RNA in situ) PMID:10495270; 1 more
- Helt: (TS21, RNA in situ) PMID:15071116; (TS19, RNA in situ) PMID:15071116; 6 more
- Olfml3 (olfactomedin-like 3): (TS17, knock-in reporter) PMID:16172977
- Macf1: (TS19, RNA in situ) PMID:16602821
- Ndufb11: (TS17, RNA in situ) PMID:16962385; (TS19, RNA in situ) PMID:16602821; 1 more
- Ephb1: (TS22, RNA in situ) PMID:14681479; (TS21, RNA in situ) PMID:7609620; 2 more
- Pou4f3: (TS17, RNA in situ) PMID:15618518
- Mylip: (TS22, RNA in situ) PMID:14681479
- Qtrt1: (TS22, RNA in situ) PMID:14681479
- Glrb: (TS22, RNA in situ) PMID:14681479
- Suv39h1: (TS19, RNA in situ) PMID:16602821
- Sema5b: (TS21, RNA in situ) PMID:18617019; (TS23, RNA in situ) PMID:18617019; 2 more
- Dock2: (TS19, RNA in situ) PMID:16602821
- L1cam (L1 cell adhesion molecule): (TS19, immunohistochemistry) PMID:7514428; (TS22, RNA in situ) PMID:14681479; 8 more
- Aldh1a2: (TS22, RNA in situ) PMID:14681479
- Lmf1: (TS23, RT-PCR) PMID:25302068
- Pbx1: (TS20, immunohistochemistry) PMID:11118899; (TS17, RNA in situ) PMID:20059953
- Nfrkb: (TS22, RNA in situ) PMID:14681479
- Grk3: (TS19, RNA in situ) PMID:16602821
- Arl4c: (TS23, RNA in situ) PMID:21267068; (TS19, RNA in situ) PMID:16602821
- Lrrtm3: (TS23, RT-PCR) PMID:17098871; (TS22, RNA in situ) PMID:21345367
- Map3k12: (TS22, RNA in situ) PMID:14681479
- Smarca4: (TS22, RNA in situ) PMID:14681479; (TS23, RNA in situ) PMID:21267068
- Pou3f2: (TS18, RNA in situ) PMID:16860307; (TS19, RNA in situ) PMID:16860307; 2 more
- Sgms1: (TS22, RNA in situ) PMID:14681479
- St8sia1: (TS22, RNA in situ) PMID:14681479
- Usp22: (TS23, RNA in situ) PMID:21267068
- Lrpap1: (TS19, RNA in situ) PMID:16602821
- Itm2c: (TS19, RNA in situ) PMID:16602821
- Sh3bp2: (TS23, RNA in situ) PMID:21267068
- Cntfr: (TS19, RNA in situ) PMID:16602821
- Gstt1: (TS22, RNA in situ) PMID:14681479
- Slc16a3: (TS19, RNA in situ) PMID:16602821
- Sirt7: (TS19, RNA in situ) PMID:16602821
- Arpc1a: (TS19, RNA in situ) PMID:16602821
- Grhl1: (TS19, RNA in situ) PMID:16602821
- Plppr1: (TS28, RNA in situ) PMID:16144631; (TS27, RNA in situ) PMID:16144631
- Pgf: (TS20, immunohistochemistry) PMID:26646502
- St3gal5: (TS22, RNA in situ) PMID:14681479
- Crygb: (TS19, RNA in situ) PMID:16602821
- Rasgrf1: (TS22, RNA in situ) PMID:14681479; (TS19, RNA in situ) PMID:16602821
- Bcat2: (TS22, RNA in situ) PMID:14681479
- Qars1 (glutaminyl-tRNA synthetase 1): (TS22, RNA in situ) PMID:14681479
- Pttg1: (TS19, RNA in situ) PMID:16602821
- Neurod2 (neurogenic differentiation 2): (TS28, northern) PMID:8607837
- Rgma: (TS17, RNA in situ) PMID:14678836; (TS24, immunohistochemistry) PMID:23457482; 2 more
- Ncam2: (TS22, RNA in situ) PMID:14681479
- Ctnnb1: (TS15, RNA in situ) PMID:20059953; (TS22, RNA in situ) PMID:14681479; 1 more
- Malat1: (TS19, RNA in situ) PMID:16602821
- Slc6a3: (TS26, immunohistochemistry) PMID:32561725
- Fam234b (family with sequence similarity 234, member B): (TS19, RNA in situ) PMID:16602821
- Vegfa (vascular endothelial growth factor A): (TS28, RNA in situ) PMID:1592003; (TS25, RNA in situ) PMID:1592003; 4 more
- Gnpat: (TS22, RNA in situ) PMID:14681479
- Suv39h2: (TS22, RNA in situ) PMID:14681479
- Krit1: (TS19, RNA in situ) PMID:16602821
- Pmel: (TS22, RNA in situ) PMID:14681479
- Th: (TS28, immunohistochemistry) PMID:19576892; (TS20, immunohistochemistry) PMID:18282814; 13 more
- Ahi1: (TS17, immunohistochemistry) PMID:18785627
- Nsdhl: (TS22, RNA in situ) PMID:14681479
- Cd248: (TS23, immunohistochemistry) PMID:16965941
- Nsf: (TS28, western) PMID:37113766; (TS27, western) PMID:37113766; 6 more
- Tfap2c: (TS19, RNA in situ) PMID:8808408
- Tymp: (TS19, RNA in situ) PMID:16602821
- Smpd2: (TS22, RNA in situ) PMID:14681479
- Crip2: (TS17, RNA in situ) PMID:15618518
- Ndst4: (TS22, RNA in situ) PMID:14681479
- Col4a1: (TS22, RNA in situ) PMID:14681479
- C1ql2: (TS25, RNA in situ) PMID:20525073
- Aff4: (TS22, RNA in situ) PMID:14681479
- Crhbp: (TS28, RNA in situ) PMID:15226823
- Cacybp: (TS23, RNA in situ) PMID:21267068
- Lrig2: (TS19, RNA in situ) PMID:16602821
- Dtnbp1: (TS19, RNA in situ) PMID:16602821
- Dazap1: (TS22, RNA in situ) PMID:14681479
- Ctsk: (TS19, RNA in situ) PMID:16602821
- Rapgef5: (TS23, RNA in situ) PMID:31163262; (TS22, RNA in situ) PMID:31163262; 1 more
- Smad1: (TS23, RNA in situ) PMID:9566949; (TS17, immunohistochemistry) PMID:17359964; 2 more
- S100b: (TS22, RNA in situ) PMID:14681479
- Ntn3: (TS19, RNA in situ) PMID:10366627
- Thrsp: (TS22, RNA in situ) PMID:14681479; (TS19, RNA in situ) PMID:16602821
- Haus6: (TS22, RNA in situ) PMID:14681479
- Sry: (TS28, RT-PCR) PMID:11085593
- Agbl1: (TS19, RNA in situ) PMID:16602821
- Mars1: (TS22, RNA in situ) PMID:14681479
- Rtl4: (TS28, RT-PCR) PMID:26402067
- Ndufa1: (TS22, RNA in situ) PMID:14681479
- Prrx2: (TS22, RNA in situ) PMID:14681479
- Ccl25: (TS19, RNA in situ) PMID:16602821
- Stk25: (TS22, RNA in situ) PMID:14681479
- Pde2a: (TS22, RNA in situ) PMID:14681479
- Per2: (TS19, RNA in situ) PMID:16602821; (TS22, RNA in situ) PMID:14681479
- Tmem9: (TS19, RNA in situ) PMID:16602821
- Dnajb6: (TS23, RNA in situ) PMID:10021343; (TS23, knock-in reporter) PMID:10021343
- Cars1: (TS22, RNA in situ) PMID:14681479
- Tmem109: (TS19, RNA in situ) PMID:16602821
- Lrrc4: (TS19, RNA in situ) PMID:16602821
- Wdr46: (TS19, RNA in situ) PMID:16602821
- Bdp1: (TS22, RNA in situ) PMID:14681479
- Trim67: (TS23, immunohistochemistry) PMID:29911180
- Rpe: (TS22, RNA in situ) PMID:14681479
- Glo1: (TS19, RNA in situ) PMID:16602821
- Reln: (TS15, RNA in situ) PMID:9337136; (TS20, RNA in situ) PMID:23307637; 1 more
- Mbd4: (TS19, RNA in situ) PMID:16602821
- Pafah1b1: (TS25, RNA in situ) PMID:22522921; (TS22, RNA in situ) PMID:14681479; 2 more
- Tpi1: (TS22, RNA in situ) PMID:14681479
- Vma22: (TS24, RT-PCR) PMID:16378758
- Mir370: (TS23, RNA in situ) PMID:23399934
- Epha3 (Eph receptor A3): (TS15, RNA in situ) PMID:11403717; (TS24, immunohistochemistry) PMID:15892098; 3 more
- Evl: (TS19, RNA in situ) PMID:16602821
- Wnt1: (TS19, RNA in situ) PMID:9733573; (TS19, RNA in situ) PMID:18364260; 21 more
- Nme3: (TS17, RNA in situ) PMID:16082520
- Pld3 (phospholipase D family member 3): (TS22, RNA in situ) PMID:14681479
- Pacsin1: (TS19, RNA in situ) PMID:16602821
- Klf3: (TS17, RNA in situ) PMID:15618518
- Dppa1: (TS19, RNA in situ) PMID:16602821
- Ccnd1: (TS20, RNA in situ) PMID:20436479; (TS19, RNA in situ) PMID:16602821; 4 more
- Ppp2ca: (TS22, RNA in situ) PMID:14681479
- Dnmt3l: (TS22, RNA in situ) PMID:14681479
- Camk1g: (TS19, RNA in situ) PMID:16602821
- Csrp1: (TS22, RNA in situ) PMID:14681479
- Zfp36l1: (TS19, RNA in situ) PMID:20059953; (TS17, RNA in situ) PMID:20059953; 1 more
- Echs1: (TS22, RNA in situ) PMID:14681479
- Pak1: (TS22, RNA in situ) PMID:14681479; (TS19, RNA in situ) PMID:16602821; 2 more
- Ugt1a2: (TS22, RNA in situ) PMID:14681479
- Dpysl3: (TS22, RNA in situ) PMID:14681479; (TS23, RNA in situ) PMID:21267068
- Ywhag: (TS22, RNA in situ) PMID:14681479; (TS19, RNA in situ) PMID:16602821
- Mid2: (TS22, RNA in situ) PMID:14681479
- Cxcl15: (TS19, RNA in situ) PMID:16602821
- Prdx1: (TS22, RNA in situ) PMID:14681479
- Etv6: (TS22, RNA in situ) PMID:14681479
- Xlr4c: (TS27, RT-PCR) PMID:15908953; (TS22, RT-PCR) PMID:15908953; 1 more
- Smad3: (TS20, RNA in situ) PMID:11231077
- Dusp18: (TS19, RNA in situ) PMID:16602821
- Wnt16: (TS19, RNA in situ) PMID:18364260; (TS19, RNA in situ) PMID:18351662; 2 more
- B3gat2: (TS22, RNA in situ) PMID:14681479
- Tbx2: (TS19, RNA in situ) PMID:18534921; (TS26, RNA in situ) PMID:23674600; 4 more
- Tcf7l2: (TS17, RNA in situ) PMID:22102609; (TS17, RNA in situ) PMID:9784592; 18 more
- Sox4: (TS19, RNA in situ) PMID:10925158; (TS22, RNA in situ) PMID:14681479
- Sfrp5: (TS22, RNA in situ) PMID:14681479
- Olig2 (oligodendrocyte transcription factor 2): (TS17, RNA in situ) PMID:10719888
- Trp53inp2: (TS17, RNA in situ) PMID:17238154; (TS21, RNA in situ) PMID:17238154
- Abat (4-aminobutyrate aminotransferase): (TS22, RNA in situ) PMID:14681479
- Pik3r3 (phosphoinositide-3-kinase regulatory subunit 3): (TS22, RNA in situ) PMID:14681479
- Slc30a1: (TS22, RNA in situ) PMID:14681479
- Cer1: (TS22, RNA in situ) PMID:14681479
- Gsc: (TS22, RNA in situ) PMID:8101169; (TS22, RNA in situ) PMID:14681479
- Dclk2: (TS22, RNA in situ) PMID:14681479
- Scg2: (TS22, RNA in situ) PMID:14681479
- Drd4: (TS19, RNA in situ) PMID:16602821
- Stx4a: (TS19, RNA in situ) PMID:16602821
- E2f4: (TS19, RNA in situ) PMID:16602821; (TS22, RNA in situ) PMID:14681479
- Slc13a3: (TS19, RNA in situ) PMID:16602821
- Hmgcs2: (TS22, RNA in situ) PMID:14681479
- Rgmb: (TS24, immunohistochemistry) PMID:23457482; (TS22, RNA in situ) PMID:14985445; 1 more
- Tmem179: (TS23, RNA in situ) PMID:21267068
- Dbh: (TS28, RT-PCR) PMID:26402067
- Cnn2: (TS19, RNA in situ) PMID:16602821
- Dedd: (TS19, RNA in situ) PMID:16602821
- Rab5b: (TS19, RNA in situ) PMID:16602821
- Aars1 (alanyl-tRNA synthetase 1): (TS22, RNA in situ) PMID:14681479
- Napa: (TS19, RNA in situ) PMID:16602821
- Kifc1: (TS22, RNA in situ) PMID:14681479
- Sox3 (SRY (sex determining region Y)-box 3): (TS22, immunohistochemistry) PMID:23665444; (TS17, RNA in situ) PMID:23674600; 3 more
- Zfp24: (TS24, RNA in situ) PMID:18096443; (TS17, RNA in situ) PMID:18096443; 5 more
- Irx1: (TS17, RNA in situ) PMID:9486539; (TS17, RNA in situ) PMID:20059953; 3 more
- Csmd3: (TS28, RNA in situ) PMID:21862448
- Adcy7 (adenylate cyclase 7): (TS22, RNA in situ) PMID:14681479
- Mcm2 (minichromosome maintenance complex component 2): (TS15, RNA in situ) PMID:20059953; (TS17, RNA in situ) PMID:20059953
- Omp (olfactory marker protein): (TS19, RNA in situ) PMID:16602821
- Pitx1: (TS22, RNA in situ) PMID:14681479
- Ascl1: (TS20, RNA in situ) PMID:20058311; (TS19, immunohistochemistry) PMID:15071116; 10 more
- Ogdh: (TS22, RNA in situ) PMID:14681479
- Ide: (TS22, RNA in situ) PMID:14681479
- Chst1: (TS22, RNA in situ) PMID:14681479
- Setbp1: (TS19, RNA in situ) PMID:16602821
- Nars1: (TS22, RNA in situ) PMID:14681479
- Aff2: (TS19, RNA in situ) PMID:16602821
- Map4k4: (TS23, RNA in situ) PMID:21267068
- Mthfd2: (TS22, RNA in situ) PMID:14681479
- Nt5c2: (TS22, RNA in situ) PMID:14681479
- Slc15a2: (TS22, RNA in situ) PMID:14681479
- Nkx2-4: (TS22, RNA in situ) PMID:14681479; (TS19, RNA in situ) PMID:11830575
- Fth1: (TS19, RNA in situ) PMID:16602821; (TS22, RNA in situ) PMID:14681479
- Bcl11b: (TS19, RNA in situ) PMID:16602821
- Ppm1e: (TS19, RNA in situ) PMID:16602821
- Stat3: (TS20, immunohistochemistry) PMID:15366002
- Slc45a3: (TS22, RNA in situ) PMID:14681479
- Scrn1: (TS19, RNA in situ) PMID:16602821
- Gbx1: (TS17, RNA in situ) PMID:12799077
- Farsb: (TS22, RNA in situ) PMID:14681479
- Axin2: (TS24, RNA in situ) PMID:18351662; (TS22, RNA in situ) PMID:18351662; 3 more
- Spag9: (TS19, RNA in situ) PMID:16602821
- Rdh5: (TS22, RNA in situ) PMID:14681479
- Atp1b1: (TS22, RNA in situ) PMID:14681479; (TS19, RNA in situ) PMID:16602821
- Gata1: (TS22, RNA in situ) PMID:14681479
- Psat1: (TS22, RNA in situ) PMID:14681479
- Kif5b: (TS22, RNA in situ) PMID:14681479
- Ccnd3: (TS19, RNA in situ) PMID:16602821
- Pnoc: (TS19, RNA in situ) PMID:16602821
- Mir679: (TS23, RNA in situ) PMID:21267068
- Edar: (TS16, RNA in situ) PMID:12972005; (TS20, RNA in situ) PMID:12972005
- Syt2: (TS22, RNA in situ) PMID:14681479
- Vwc2: (TS28, RNA in situ) PMID:17400546; (TS20, RNA in situ) PMID:17400546
- Slit1: (TS23, RNA in situ) PMID:10864955; (TS25, RNA in situ) PMID:10433822; 4 more
- Thap6: (TS19, RNA in situ) PMID:16602821
- Gak: (TS19, RNA in situ) PMID:16602821
- Slc13a2: (TS22, RNA in situ) PMID:14681479
- Sh3bgr: (TS22, RNA in situ) PMID:14681479
- Trim5: (TS19, RNA in situ) PMID:16602821
- Acot3: (TS22, RNA in situ) PMID:14681479
- Gsc2: (TS19, RNA in situ) PMID:16602821; (TS19, RNA in situ) PMID:9700206; 4 more
- Gadd45g: (TS22, RNA in situ) PMID:14681479
- Rhbdl1: (TS23, RNA in situ) PMID:21267068
- Kmt5c (lysine methyltransferase 5C): (TS22, RNA in situ) PMID:14681479
- Ppt1: (TS22, RNA in situ) PMID:14681479
- Col2a1: (TS22, RNA in situ) PMID:1879363; (TS21, RNA in situ) PMID:1879363; 1 more
- Pafah1b2: (TS19, RNA in situ) PMID:22522921; (TS22, RNA in situ) PMID:14681479; 1 more
- Nkx2-1: (TS18, RNA in situ) PMID:1346742; (TS18, RNA in situ) PMID:15618518; 27 more
- Pou4f1: (TS20, RNA in situ) PMID:20549744; (TS23, RNA in situ) PMID:20549744
- Pde4a: (TS22, RNA in situ) PMID:14681479
- Zic3: (TS16, RNA in situ) PMID:15618518; (TS17, RNA in situ) PMID:15618518; 4 more
- Sh3glb2: (TS23, RNA in situ) PMID:21267068
- Calm1: (TS19, RNA in situ) PMID:16602821; (TS22, RNA in situ) PMID:14681479
- Ddah2 (DDAH family member 2, ADMA independent): (TS22, RNA in situ) PMID:14681479
- Optn: (TS22, RNA in situ) PMID:14681479
- Plagl1: (TS21, RNA in situ) PMID:30896835; (TS21, RNA in situ) PMID:14745959; 9 more
- Cpe: (TS17, RNA in situ) PMID:27709799; (TS19, RNA in situ) PMID:27709799; 3 more
- Wnt10b: (TS22, RNA in situ) PMID:14681479
- Neurod4 (neurogenic differentiation 4): (TS18, RNA in situ) PMID:15618518; (TS19, RNA in situ) PMID:16602821; 3 more
- Cnr1: (TS19, RNA in situ) PMID:16602821; (TS22, RNA in situ) PMID:14681479
- Pax7: (TS17, RNA in situ) PMID:15618518; (TS19, RNA in situ) PMID:1982921; 1 more
- Bco1: (TS22, RNA in situ) PMID:14681479
- Pkm: (TS22, RNA in situ) PMID:14681479
- Galnt1: (TS22, RNA in situ) PMID:14681479
- Ifngr2: (TS22, RNA in situ) PMID:14681479
- Sdhb: (TS22, RNA in situ) PMID:14681479
- Spry1: (TS20, RNA in situ) PMID:11731251
- Ptgs1: (TS22, RNA in situ) PMID:14681479
- Fgf11: (TS22, RNA in situ) PMID:14681479; (TS19, RNA in situ) PMID:16602821
- Atp6v0a1: (TS22, RNA in situ) PMID:14681479
- Itga4 (integrin alpha 4): (TS22, RNA in situ) PMID:14681479
- Ppfia4: (TS19, RNA in situ) PMID:16602821
- Top2a: (TS22, RNA in situ) PMID:14681479
- Trank1: (TS23, RNA in situ) PMID:21267068
- Dlx3: (TS19, RNA in situ) PMID:16602821; (TS22, RNA in situ) PMID:14681479
- Esco2: (TS22, RNA in situ) PMID:14681479
- Map3k7: (TS18, immunohistochemistry) PMID:12711537; (TS21, immunohistochemistry) PMID:12711537
- Lhx2: (TS17, RNA in situ) PMID:15618518; (TS17, RNA in situ) PMID:19146846; 11 more
- Mc3r: (TS19, RNA in situ) PMID:16602821
- Nrg1: (TS22, RNA in situ) PMID:8095334; (TS26, RNA in situ) PMID:9342050; 3 more
- Lzts3: (TS19, RNA in situ) PMID:16602821
- Igdcc3: (TS17, RNA in situ) PMID:9507132; (TS17, knock-in reporter) PMID:11486040; 1 more
- Prkca: (TS28, RNA in situ) PMID:15226823; (TS22, RNA in situ) PMID:14681479
- Efna4: (TS19, RNA in situ) PMID:16602821
- Aldh7a1: (TS22, RNA in situ) PMID:14681479; (TS19, RNA in situ) PMID:16602821
- Slc1a6: (TS19, RNA in situ) PMID:16602821
- Pex14: (TS22, RNA in situ) PMID:14681479
- Satb1: (TS22, RNA in situ) PMID:14681479
- Hgd: (TS22, RNA in situ) PMID:14681479
- Nog: (TS15, knock-in reporter) PMID:17359964; (TS17, knock-in reporter) PMID:17359964
- E2f8: (TS19, RNA in situ) PMID:16602821
- Cd44: (TS20, immunohistochemistry) PMID:7514428; (TS20, immunohistochemistry) PMID:7472403; 8 more
- Sem1: (TS22, RNA in situ) PMID:14681479
- Trim21 (tripartite motif-containing 21): (TS19, RNA in situ) PMID:16602821
- Foxa2: (TS17, RNA in situ) PMID:19732765; (TS15, immunohistochemistry) PMID:9493826; 6 more
- Sema4a: (TS19, RNA in situ) PMID:16602821
- Map3k14: (TS22, RNA in situ) PMID:14681479
- Htr5a: (TS19, RNA in situ) PMID:16602821
- Pcca: (TS22, RNA in situ) PMID:14681479
- Pax2: (TS19, immunohistochemistry) PMID:9473325; (TS19, immunohistochemistry) PMID:18700968; 3 more
- Ubn2: (TS19, RNA in situ) PMID:16602821
- Rspo4: (TS26, RNA in situ) PMID:37651925; (TS28, RNA in situ) PMID:37651925
- Rpn2: (TS22, RNA in situ) PMID:14681479
- Neurog3: (TS22, RNA in situ) PMID:14681479; (TS17, RNA in situ) PMID:10757813; 3 more
- Nfil3: (TS19, RNA in situ) PMID:16602821; (TS23, RNA in situ) PMID:21267068
- Ern2 (endoplasmic reticulum to nucleus signalling 2): (TS19, RNA in situ) PMID:16602821
- Fzd2: (TS20, RNA in situ) PMID:17582687; (TS15, RNA in situ) PMID:17582687; 2 more
- Nap1l5: (TS23, RNA in situ) PMID:21267068
- Atp8a1: (TS22, RNA in situ) PMID:14681479
- Mtpn: (TS22, RNA in situ) PMID:14681479
- Nup50: (TS19, RNA in situ) PMID:16602821
- Gbp2: (TS22, RNA in situ) PMID:14681479
- Pld1: (TS22, RNA in situ) PMID:14681479
- Arnt: (TS19, RNA in situ) PMID:12502753
- Tm4sf20: (TS19, RNA in situ) PMID:16602821
- Sema3a: (TS22, RNA in situ) PMID:14681479; (TS19, RNA in situ) PMID:16602821
- Cdk6: (TS19, RNA in situ) PMID:16602821
- Cited4: (TS17, RNA in situ) PMID:15618518; (TS16, RNA in situ) PMID:15618518
- Cnih1: (TS22, RNA in situ) PMID:14681479
- Zfp52: (TS23, RNA in situ) PMID:21267068
- Chgb (chromogranin B): (TS19, RNA in situ) PMID:16602821
- Cdc73 (cell division cycle 73, Paf1/RNA polymerase II complex component): (TS19, RNA in situ) PMID:16602821
- Gpc5: (TS17, RNA in situ) PMID:17107664
- Rrm2: (TS22, RNA in situ) PMID:14681479
- Pfkm: (TS22, RNA in situ) PMID:14681479
- Ctsc: (TS19, RNA in situ) PMID:16602821
- D16Ertd472e: (TS22, RNA in situ) PMID:14681479
- Ctnnd1: (TS19, RNA in situ) PMID:16602821
- Grp: (TS22, RNA in situ) PMID:14681479
- Trp73 (transformation related protein 73): (TS20, RNA in situ) PMID:23307637
- Elk1: (TS22, RNA in situ) PMID:14681479
- Tsc22d1: (TS22, RNA in situ) PMID:14681479
- Akr1b1: (TS22, RNA in situ) PMID:14681479
- Nudt2: (TS22, RNA in situ) PMID:14681479
- Tcf7 (transcription factor 7, T cell specific): (TS22, RNA in situ) PMID:14681479; (TS17, RNA in situ) PMID:35831952
- Lipg: (TS22, RNA in situ) PMID:14681479
- Casz1: (TS19, RNA in situ) PMID:12351199; (TS20, RNA in situ) PMID:12351199
- Pcdhg: (TS22, RNA in situ) PMID:14681479
- Erdr1y: (TS19, RNA in situ) PMID:16602821
- Galnt14: (TS23, RNA in situ) PMID:21267068
- Fzd3: (TS28, RNA in situ) PMID:16487141; (TS24, RNA in situ) PMID:18351662; 6 more
- Nae1: (TS19, RNA in situ) PMID:16602821
- Ebf2: (TS15, RNA in situ) PMID:9389446; (TS19, RNA in situ) PMID:16602821; 3 more
- Trib2: (TS19, RNA in situ) PMID:16602821
- Atp1b2: (TS22, RNA in situ) PMID:14681479
- Slc1a1 (solute carrier family 1 (neuronal/epithelial high affinity glutamate transporter, system Xag), member 1): (TS19, RNA in situ) PMID:16602821
- Slc26a7: (TS22, RNA in situ) PMID:14681479
- Cops7b: (TS19, RNA in situ) PMID:16602821
- Pde4d: (TS22, RNA in situ) PMID:14681479
- Ddah1: (TS22, RNA in situ) PMID:14681479
- Nckap1: (TS19, RNA in situ) PMID:16602821
- Sufu: (TS18, RNA in situ) PMID:10920228; (TS19, RNA in situ) PMID:16602821
- Slc22a13 (solute carrier family 22 (organic cation transporter), member 13): (TS22, RNA in situ) PMID:14681479
- Pank4: (TS22, RNA in situ) PMID:14681479
- Lztr1 (leucine-zipper-like transcriptional regulator, 1): (TS22, RNA in situ) PMID:14681479
- Plxnb1: (TS22, RNA in situ) PMID:14681479; (TS22, RNA in situ) PMID:15661641; 4 more
- Arpp21: (TS19, RNA in situ) PMID:16602821
- Hoxa2: (TS21, immunohistochemistry) PMID:11209945; (TS27, immunohistochemistry) PMID:11209945; 6 more
- Gpx6: (TS22, RNA in situ) PMID:14681479
- Pign: (TS19, RNA in situ) PMID:16602821
- Fam114a2: (TS22, RNA in situ) PMID:14681479
- Aurkaip1 (aurora kinase A interacting protein 1): (TS22, RNA in situ) PMID:14681479
- Crocc2: (TS23, RNA in situ) PMID:21267068
- Msto1: (TS22, RNA in situ) PMID:14681479
- Kmt2d: (TS22, RNA in situ) PMID:14681479; (TS26, RNA in situ) PMID:31228576
- Wnt2b: (TS20, RNA in situ) PMID:11507767; (TS20, RNA in situ) PMID:9584130; 6 more
- Gapdh: (TS22, RNA in situ) PMID:14681479
- Mrpl58: (TS19, RNA in situ) PMID:16602821
- Slc25a3: (TS22, RNA in situ) PMID:14681479
- Smad6: (TS19, RNA in situ) PMID:16602821
- Robo3: (TS19, immunohistochemistry) PMID:30697732; (TS24, RNA in situ) PMID:15226823
- Adarb2: (TS22, RNA in situ) PMID:14681479
- Mid1: (TS19, RNA in situ) PMID:20059953; (TS17, RNA in situ) PMID:20059953; 1 more
- Acat2: (TS22, RNA in situ) PMID:14681479
- Bsn: (TS19, RNA in situ) PMID:16602821
- Pidd1: (TS23, RNA in situ) PMID:21267068
- Pcdh15: (TS22, RNA in situ) PMID:11429292
- Gabbr1: (TS19, RNA in situ) PMID:16602821
- Rfxank: (TS19, RNA in situ) PMID:16602821
- Cisd2: (TS19, RNA in situ) PMID:16602821
- Vangl2: (TS28, RNA in situ) PMID:16487141
- Pisd: (TS19, RNA in situ) PMID:16602821; (TS22, RNA in situ) PMID:14681479
- Mrpl49: (TS19, RNA in situ) PMID:16602821
- Htr1f: (TS19, RNA in situ) PMID:16602821
- Paox: (TS19, RNA in situ) PMID:16602821
- Lrfn5: (TS25, RNA in situ) PMID:16828986; (TS28, RNA in situ) PMID:16828986
- Mfng: (TS22, RNA in situ) PMID:14681479
- Rgs4: (TS19, RNA in situ) PMID:16860307; (TS18, RNA in situ) PMID:16860307
- Ctps2: (TS22, RNA in situ) PMID:14681479
- Dusp22: (TS22, RNA in situ) PMID:14681479
- Sox17: (TS19, RNA in situ) PMID:16602821
- Lepr: (TS20, RT-PCR) PMID:10854577; (TS19, RNA in situ) PMID:16602821; 1 more

Structure: diencephalon
Identifier: EMAPA:16896
Parent terms: part of future forebrain; part of forebrain
Child terms with annotated genes: future neurohypophysis (41); diencephalon gland (46); 3rd ventricle (114); diencephalon floor plate (68); diencephalon lamina terminalis (31); diencephalon lateral wall (1179); diencephalon roof plate (158); epithalamus (328); hypothalamus (4120); thalamus (3846); diencephalon meninges (141); diencephalon internal capsule (3); anterior commissure (42); diencephalon marginal layer (29); diencephalon ventricular layer (788); diencephalon mantle layer (731); optic tract (23); prethalamus (169); pituitary gland (2622); zona limitans intrathalamica (36); prosomere (54); diencephalon subventricular zone (9); diencephalon vascular element (4)
